# IRF5

Organism: Homo sapiens
Source: Harmonizome dataset JASPAR Predicted Human Transcription Factor Targets 2025
Set type: transcription factor
Association: target gene-transcription factor associations predicted using known transcription factor binding site motifs
Measurement: association by computational motif search

interferon regulatory factor 5. This gene encodes a member of the interferon regulatory factor (IRF) family, a group of transcription factors with diverse roles, including virus-mediated activation of interferon, and modulation of cell growth, differentiation, apoptosis, and immune system activity. Members of the IRF family are characterized by a conserved N-terminal DNA-binding domain containing tryptophan (W) repeats. Multiple transcript variants encoding different isoforms have been found for this gene, and a 30-nt indel polymorphism (SNP rs60344245) can result in loss of a 10-aa segment. [provided by RefSeq, Mar 2010] (NCBI Entrez Gene Database, 3663)

Genes (2500):
H4C15, PCGF3, ISY1-RAB43, H3C7, KAT6A, LILRB1, CMPK2, FANCM, TVP23C-CDRT4, TMEM80, SLC9A7, SLPI, EDNRB, SEC23B, IZUMO1, MRPL30, ASDURF, CREB3L4, ZNF14, PDPK1, TLN1, REG4, LCA5, BUB1, RGPD2,
RIC3, GJD3, CEP44, PEX12, UGT2B17, PSMD4, FA2H, PDAP1, BUD31, RIN2, H2AC11, CLSTN1, SEC61G, MEIG1, ETFDH, ZNRF2, AK1, TMEM268, USF1, RBM41, CLEC1A, TIMD4, TRIM16, FAR2, ZSCAN5B,
PSMA2, MRPL32, MRPS23, FBXO46, KRTAP10-11, DNPEP, LRIG3, TNF, ARHGEF12, COX17, KRT23, CT45A8, MICAL3, SLC39A13-AS1, KRT5, ANKRD37, PROC, HRNR, ZNF564, NPL, TSTD1, LIN9, SEC14L2, YOD1, MGST3,
MITD1, LBR, DDX18, ARPC4-TTLL3, AP1AR, ZNF644, KCNG4, DPPA4, ZNF350, SPRY3, GOSR2, ZNF251, TSEN34, LPO, KRT84, SLC5A5, UXT, ZFAND2A, SPRYD4, MPLKIP, LDLR, TNFSF9, CYP2U1, TRAPPC2, OFD1,
RRAS2, RAD51AP1, APBA3, RIC8B, DHX58, RPS4Y1, LAYN, FKBP3, CUTA, IFITM2, BLOC1S2, MACC1, CARD16, HSDL2, PRR3, KBTBD12, FMR1, DCLRE1C, SLC16A14, CFAP57, TMEM41A, FEZF2, SLC35H1, DMXL2, MRPL44,
SKP1, PARP12, UGT3A2, SEM1, PPP1R26, CD48, ZNF266, ASH1L, NOS1AP, MAGOHB, PTGES2, ANTXR2, PCDH15, NOXRED1, BET1, AFDN, DPP4, STPG2, GDPD4, POLK, ELOF1, DLGAP5, PAX1, OR5B12, MYOF,
MIA3, TXLNG, PNRC1, ABCG2, PARP14, FAM178B, GRAP2, TBXAS1, RPS4Y2, TNNT1, DNAAF11, HS2ST1, SELENOF, GGACT, SBDS, ACRBP, CFAP61, TMUB1, ZNF623, IL18RAP, COL15A1, RPL15, PSMD14, GTF2IRD2B, ATP6V1H,
MIPEP, H2BC26, CHST10, CGN, BUB1B-PAK6, HNRNPA1, CBX5, GDF5, PTK2, ENTPD1, ZGRF1, STING1, GNG7, RBMY1F, RBMY1E, RBMY1D, ZNF585A, RSPRY1, PSME3IP1, PSMD6, KCNH8, PRRG2, NBEAL1, ADGRB3, TRNT1,
IL5RA, DGKA, SIVA1, HOXA10, HOXA10-HOXA9, ZCCHC10, PIGB, ATIC, SYCP2, CEP250, TJP2, LEMD2, ADGRA3, BCAT1, SGCB, SEMA7A, PTDSS1, MTERF3, TMEM267, PIGBOS1, DOK2, MSRB1, MCM8, ZBTB35, SENP1,
MAP4K2, PJA2, HTATSF1, WDR70, POLN, HAUS3, GSTK1, PDZD2, SPATA17, MYO1D, CNOT1, GOLGA8K, MB, GLIS1, BIRC2, TP53RK, TMEM54, TMA16, ZNF607, MOBP, ZNF384, TCF7L2, PIK3CB, ARHGAP11A, COIL,
NYX, IFNK, MRPL4, FGF9, FOLR2, STX4, TBX2, OR7C2, ZNF30, CLEC1B, RAD54L2, DEFB119, POTEF, S100A2, ARAF, PDK3, FAM168A, MAJIN, EXOC3L2, EIF1AD, FOSL2, PTPN21, TMEM39B, ANXA2R, MGMT,
LAPTM4A, NCKAP5, FAM47B, VWC2, DHX34, GOT1L1, NAAA, SLC34A1, PLD3, RAB3GAP1, SHMT1, FAM25G, MPZ, SFTA2, SURF6, POLR1A, SPRR2F, PARP11, ALG10B, PRSS21, MRAP2, RBM20, SH3BGRL, ARHGEF5, SIRT4,
ARMCX5, SLC25A30, KRTAP9-6, RTP4, ELAVL2, HLA-C, H2BC4, IFIT1, STAT2, MRPL39, GRK3, TMED10, NTRK3, SPA17, BROX, CCDC69, HSFX4, ZNF783, PRDM9, GPR143, EXOSC4, COQ5, IL6R, ERCC5, SLC41A2,
RPS15A, DDX42, DKK4, ADA, APH1A, CSNK1G1, TMEM265, STK24, ADAMTS7, RNF138, DMD, CYP1B1, KLHL24, KRTAP5-11, CIART, UCHL5, FEM1C, PPP6C, SLC35F1, TAF11L14, UBA6, KLF6, ETV5, GGA2, RPP30,
ZNF260, SDR39U1, ESCO2, POLR2E, THRAP3, APOL6, NBAS, FBXO8, DDO, ATXN3, CDC25A, H2AC19, PER1, SLC71A2, CD274, CDK2, IQGAP3, GLI1, WDR4, RORB, ALG8, DBF4, CNTF, MED19, DROSHA,
ZFP14, RD3L, TAF10, NAIP, RHOU, VCY1B, TEX54, DSN1, MXRA8, STX5, ARMC10, PLOD2, KLHL7, ARMCX6, PDILT, TNR, TMEM254, MED25, CNTNAP5, KMO, HEPHL1, UBE2E1, ATF4, SND1, NT5C3A,
PRDM1, FBXW11, KAT7, RNF139, LRRC74A, ANGEL1, IRF2, VSIG2, ANAPC2, SSNA1, CMTR2, OR52W1, SETDB2, DGCR6L, CCL3, NDUFA9, AKAP3, CCDC112, GBP7, OXR1, PABPC3, XAB2, PET100, SOWAHA, UTY,
PRLR, RRP8, ILK, P2RY1, GNRHR, SCAF8, NAF1, RSL24D1, TRAPPC12, PISD, PTMS, RPS4X, KRT9, IER3IP1, TAF11L7, MAU2, ARTN, SIN3A, PRPH2, ROBO4, ANP32A, SEMA4D, ING1, LARP7, ARMC8,
SRD5A1, NSUN2, H2AC25, WFDC11, ALKBH6, SFTPA1, LAMB3, BTC, LSR, KCNG1, SLC16A7, KGD4, SRRM2, ZNF133, GTF3C3, RERG, SETD6, TYRO3, MBTD1, UBE2D2, RAB3GAP2, CCNC, DEFB114, H2AC14, PLXNC1,
SRSF4, PSPC1, RARA, MUL1, ACP6, PAX4, CELA2B, GPATCH1, BLTP3B, H2BC14, ZNF830, ZNF202, ANG, RNASE4, BRWD1, ZFP42, BEST1, METAP1, CCDC77, KDM5A, UBAP1, KRT24, PPM1G, SPTY2D1, FAM124B,
SDF2, ETV7, ASIC5, SCML1, THAP9, TSNAXIP1, RPAIN, PCYT1A, BCDIN3D, OR5H15, TIMM8A, TRMU, HNRNPR, TIMM10, MOV10L1, MAP2K3, RNASE7, ADAM29, KMT5C, DORIP1, WAS, ZNF726, NUP107, BTN3A3, FBXO3,
HMMR, NUDCD2, SUPT20H, SLC18A1, SENP7, BFAR, THOP1, TNXB, SOX9, GLRA3, PPIL3, CAB39L, BHLHA9, ATAT1, FOSB, TP53BP1, HMSD, SIAH3, SNRNP48, SLC4A7, RPP38, BMP5, GOLGA6A, ATP11B, ACAA2,
NFKBIZ, TMEM244, FANCI, CLASRP, MRPS33, DCP1B, ZNF615, ZNF670, PYDC1, PPP1CB, TIMM13, ERBB2, RNF103-CHMP3, ALG12, PDE1B, DUS2, KANSL1, INSL6, ANTXR1, MRPL24, GNB4, SLAMF7, ANP32E, ADD2, EIF3K,
MAP4K1, CDC7, CASC3, RAPSN, YPEL1, STAG2, PRIMPOL, OARD1, RBAK-RBAKDN, NUDT3, N4BP2, WWTR1, EFCAB7, RIC8A, BET1L, ZSCAN26, TYW1, ZFP30, DNAJC16, CASP9, IGFBP6, TSEN2, CARNMT1, PTMA, MPZL2,
NCF4, RBM43, DYRK1B, CDC42EP1, TMCC1, PMM1, LAMC2, TRIM43B, TBC1D5, HCAR3, GAB3, SCYL3, SH2D3C, GCA, MS4A18, CACNA2D1, CARS1, WDR3, TRIM25, BRD1, CA13, MYL9, TUBGCP6, NREP, GLOD4,
MRM3, ST18, LMO3, HABP2, SCYGR6, SPIRE2, CEP89, FAAP24, ACP7, SWI5, GOLGA2, GABRA1, ETS2, SPINT2, TTC16, SLC16A13, ZNF514, TPGS1, ZNF487, TMEM202, UBQLN1, BOLA2B, CAMSAP3, PRRT1B, CFHR3,
TRAF1, HSPBAP1, CD52, COL6A3, LPL, MDN1, KRT36, SCOC, MMGT1, CT45A7, RAB27A, SATL1, SMOX, FAT4, COA6, ZNF668, NSA2, ZFP3, CWC15, NIBAN3, APAF1, IKBIP, BBC3, B3GALNT1, GLG1,
SGO1, SLFN11, ABHD14A, ENOX2, TEX22, CERS6, RNF141, XRRA1, SPCS2, TBC1D31, DRC5, WAPL, ST20-MTHFS, LSM5, AVL9, PLEKHD1, AP5S1, DARS2, MYL12B, TOP3A, TRAF7, FAM217B, PCMTD1, C1D, NUDT5,
CDC123, PEX11G, VOPP1, KYAT1, GTF2A1, PDP2, IFNA1, LGALS13, TRAPPC8, SLC43A2, ANAPC15, RNASE8, MED12, YWHAE, MED13, LEF1, MLLT11, CNTRL, ZNF675, ZNF75A, GJC3, SPNS1, DAZAP2, MTMR7, TMEM205,
RAB3D, PKN2, FLCN, GARIN6, LMBRD2, MOCS3, ZNF347, DHRS2, ZNF671, PPP1R2B, CLCA4, NDUFB7, MIER2, ADAMTS10, PFN4, TULP1, HERC2, ALYREF, OPN1SW, SPDYE8, ZNF821, DNAH6, SHOX, AK9, POF1B,
SFR1, ANKRD17, COPS3, RPS19, DLG1, CDC42EP3, WDR91, CARNS1, MAP1B, PNKD, SECISBP2, ZHX2, DSPP, LHFPL2, BDKRB1, CMC4, OSR2, CHAMP1, TIMCC, PHAX, RBM24, SQOR, SPRR2E, CCRL2, KRTAP8-1,
PSPN, OLFML1, IL22, MRPL37, CCDC90B, PAFAH1B1, SLCO1B1, NEGR1, NKX6-1, GOLGA8B, NUP54, CLEC12A, MSI2, OOSP1, NAA35, IMPA1, GLE1, ZNF778, ARK2N, KLRF1, MT1A, AKIRIN2, USP53, FN3KRP, LMBR1L,
HSPA14, CDNF, MSANTD7, GID4, ATPAF2, BIRC3, LINC02210-CRHR1, APEX1, SLC17A6, AKAP8L, CDR2L, MRPS5, VPS29, TAF13, PSMA7, COLEC11, OR10J1, THADA, PLCG1, NOP56, TOMM6, SUPT20HL2, H2AP, KDM5B, IL20RA,
SYNGR3, UBL5, FBXL12, GPHN, VPS13C, DYNLRB1, CNTN3, TMCC2, EIF5, UBL7, HLA-E, NOL8, NOTCH1, RSPH14, FBXW9, KRT6B, KRT6C, KRT6A, ELFN1, PRR29, KRTAP6-1, LIAT1, PSMA5, LRIF1, GRWD1,
CYTH3, HOXD3, SFT2D1, PPP2R5E, PFDN4, BASP1, AP1G1, ACBD3, GTF2I, KCNH4, CORO6, IGHMBP2, MRPL21, EXD2, SF3B4, RNF19A, CPSF1, AKAP11, HDX, KRT2, TMEM186, ZFYVE1, SELENOP, NUDCD1, ENY2,
TRIM14, WSCD2, LYSMD1, MRPL13, MTBP, SCRN2, DIP2B, CLCN3, NEK1, FNBP4, MSTO1, NUTM1, NOP10, NUDT8, BCAS3, HEXA, SLC23A1, RPS7, CENPN, ZC3H7A, SLC25A40, RAB27B, OCM, HEYL, BNIP2,
SPANXN3, SPANXN2, PGAP6, USP33, CDC14C, STYK1, OTOGL, DDX24, IFI27L1, AP5B1, ZNF207, ZNF786, CALY, KRT78, CCDC32, LONRF3, CDYL, ARID4A, ARMH4, POU6F1, PRR32, ZNF699, NT5E, MED23, ENPP3,
CYCS, TPBG, SIRT2, MAP4K4, MYO10, ZNG1E, RAB33A, SIX1, ZGPAT, APOOL, TMED7, AGMO, COMMD9, NUP98, PGAP2, SETD4, GSTCD, KCNIP4, DHX37, FCGR2B, FCGR2C, ESPL1, SNX32, HOMER3, NSUN6,
ARL5B, NRP2, CBLN2, TMEM106B, RWDD3, CEP290, TMTC3, LDHA, SMARCD1, CNPY2, KRT12, RAPH1, NSMCE4A, NAT14, TUBA1A, CXXC1, CHIT1, TIFAB, TRPV4, SLC18B1, APPL2, STK4, ZNF649, RHEBL1, GPR42,
NUAK2, NKRF, TRIM26, RO60, PPARGC1A, PSD4, SFPQ, E2F3, UBE2W, RRBP1, ITPRIPL1, HLA-DRB3, MAP3K21, ZSCAN10, ERAP1, ABCA1, RPL23, GLT8D2, HCFC2, C1QTNF6, PIK3C2G, LASP1, DDX41, SLC25A36, WEE1,
NUDT22, ZSWIM4, MKKS, LIMK1, TMEM168, WDR5B, GPR85, FAM91A1, LRRC72, SPAG1, PRAMEF14, PRAMEF13, MRPS7, RLIM, ANXA3, COG1, PRDM4, OR1B1, VIPR2, UMAD1, RUSF1, KDM2B, NAA60, AP3S2, DCTN5,
PALB2, AFM, IL1R2, FARSA, SLC26A11, AP3B1, SCIN, H3Y2, TMEM69, ACVR2A, NMNAT2, TXNRD3, SFT2D3, EVC2, AGBL2, TMEM129, GRIK5, ULK4, TAF11L9, TAF11L10, TAF11L8, ZNF500, FGF14, TPSB2, CABLES1,
LRRIQ3, FPGT, FPGT-TNNI3K, CCDC169-SOHLH2, KIF5C, HSD17B11, PEA15, XRN2, MDM2, RGS9BP, STAM2, CALML4, SUGP1, AADACL2, OR10A2, PPP1R16B, TMEM128, MRPS35, RFX5, CMYA5, DCAKD, PRDX5, NOL4L, PROM2, R3HCC1,
TBX3, C1QTNF9B, NFIA, CCNL1, POT1, NDUFV3, PSMB1, REEP1, STAT1, CCDC157, RBSN, OTP, SLC39A1, ZKSCAN1, SP8, ZCCHC8, IPO4, CCDC186, ABCF2, H2BC6, ZNF791, NR2C2, NAA15, SLC33A2, SDR42E1,
HAVCR2, ITK, PPM1K, RFX4, GDPGP1, PRPF19, DPEP2, HYLS1, TTLL10, HLA-DQB2, PCDH17, SMKR1, PTRH2, PUF60, MLNR, EIF5B, BLM, MIS12, DERL2, PITPNB, TLR9, PARL, OPN3, DHRS7, MTFR2,
NEMP2, PRAMEF8, CYRIB, ALKBH1, SLIRP, NUMA1, LRTOMT, NAT16, SLC35A5, PNISR, ZNF841, ZNF432, TCERG1, ESAM, TMEM192, GFI1B, ANKRD13C, CADPS2, DIPK2A, PPIP5K1, PIM2, LZTS1, PPIE, NENF, TRAPPC3,
RGPD6, PLCXD3, CDKN2C, BORCS8, PYROXD1, SLC35E4, CCR5AS, DAZ3, DAZ1, CARD6, NDUFS4, ZNF197, TMEM200B, ZNF484, PPP1R9B, POU4F1, ITGB7, RPL27A, TRIM66, SCML2, SPARCL1, PDYN, SNRPA, ABCB4, FOXN4,
COMMD3-BMI1, MYBPC3, IGSF8, CUEDC1, BPHL, RPS15, FBXL20, TFAP2E, SEMA6C, MATN1, PSMD7, ADAT2, PEX3, PARN, ACTA1, RDM1, FAM228B, SF3B6, DNAJB12, TRIM68, USP32, H1-1, GRHL1, PIP5K1B, KLRF2,
ALDH1A1, HYOU1, GJB2, TMEM234, STEAP1, LILRB4, TXNDC12, MCF2, LY6E, ZWILCH, KASH5, ZNF469, IRS1, TRPC4, COL25A1, CFH, FYRD1, CCM2, NEK4, SUPT6H, PIK3C3, MECP2, FAM151B, ZNF570, GRAMD2A,
TRAF5, DDX3X, CYP26B1, INTS2, TNFRSF10B, WFDC2, R3HDM4, RNASEH2B, ARSK, SKIC3, CCDC93, GALE, IER5, GFY, PTH2, ATP1A4, CHIC2, ZNF836, TSACC, PLK3, SLC20A2, ALDH5A1, NTNG2, PRR23D2, CFAP68,
NIF3L1, CNDP1, PIN4, UNK, DPPA3, SPIDR, PCNX2, DNAJC17, ZFYVE19, ZBTB41, ABCC6, TNFRSF17, BRIP1, SLC24A4, ESF1, TFF2, FAM81A, MYO1E, ACTN1, RAB43, NCOA7, FUT5, DRP2, ITLN1, UBE4A,
FRMD4B, SLC49A3, OLFM4, GZMK, AK8, RHBDL2, ZNF213, ATP6V0A2, CEP192, KRTAP22-2, TSPY10, TMEM196, TUT7, TRAF6, RAG1, HOXA3, AGPAT2, SCLT1, KRTAP9-9, VLDLR, NRN1, HENMT1, PCDHGA3, ZC3H4, ACTL10,
PREB, CDKN1B, PTH2R, BRINP2, NCBP2, NCBP2AS2, ENO4, LDHD, HSPB6, SLC37A3, RAB19, TSLIG3B, NFAT5, GLRX2, WDR19, TUBB4B, BAHCC1, ROBO1, STAC3, LAMA1, TMEM63B, ZNF416, NTAN1, SNAP91, TBX15,
GOLGA6L7, HLA-DQA2, ITPKB, SLC4A5, DRD1, LRP2, SERPINA2, MS4A13, PHYHIP, UBE2K, TAL2, PRSS8, FATE1, IL17RB, SERPINI1, PDCD10, MOAP1, LYSET, MAGEA2B, PTP4A1, PCDHGA5, TAF11, H2BC11, FAM117A, TBK1,
NEK5, MBNL1, ALG3, EEF1AKMT4-ECE2, EEF1AKMT4, TMEM176B, ARL5A, TIGAR, USP48, DMTF1, ARID1B, ZNF101, IL6, PDHA1, DHX36, IRAK1BP1, ACAA1, MINDY3, P2RX3, ERLEC1, ITGB2, CYP2A6, SPATA12, PDGFRA, BCLAF1,
EPRS1, VIPR1, ADGRE3, TIAM1, AQP8, BTN3A2, KLHL2, TOMM7, GATD3, CTNS, IL12RB1, ANGPT1, DHRS7C, SERTM2, KRT13, SPATA31D1, PFDN6, RBIS, NDE1, MARF1, OR9H1, DHX38, IFIH1, PGGHG, STAU2,
CCND2, OR10H2, CDKN3, VN1R1, KLHL28, KTI12, TNFAIP3, MAPK1, LALBA, MARCHF2, UBOX5, FASTKD5, BCR, ETS1, ACIN1, TNIK, LGALS9C, USP6, SYT9, TLX3, HSFY1, EXPH5, ZNF664, EPAS1, ABI1,
RIOK3, KIF18A, METTL15, MYO9B, HAUS8, PPP1R14B, OR4M2B, KRT18, SLC67A1, EMB, ESM1, PPP1R15B, GCLM, MINDY2, NOX1, YWHAB, ETHE1, CLDN14, RIOK2, DSC3, PPP6R1, PGAM5, PTGER1, ERLN, ARPC5L,
RPL35, AP2A1, UGT2B4, SUPT5H, RPS16, SNAPIN, TMEM185A, GNS, TBC1D30, LY6G6F, ABCA10, CCDC71, GSC, PTPRG, GHITM, RCN3, PID1, TNS3, SCN1A, IDS, MYLK, CSTPP1, CRPPA, INIP, STT3A,
GSDME, COMMD8, PRSS36, PRMT2, ERICH3, TAX1BP1, HEATR1, OR8U1, THOC3, DUSP28, PLEKHG1, RHOH, ABCC10, ALAS2, UBXN7, AOAH, ZNF229, TLE6, MDFIC2, LIPF, YBX1, CDH12, FAM209B, DEPDC5, SRL,
KRTAP20-4, SLC35F6, CENPA, HFM1, HNF1A, RAI2, PPP1R2, ZNF550, ARHGEF38, NRBF2, MAN2A2, DIRAS3, OTUD5, TTC1, FBF1, AAGAB, EHD3, CAPN14, FIS1, BMP2, NGRN, MAGEF1, ECHDC1, GCC2, OR6N2,
ZNF878, TMEM108, RAB23, FAM236C, TRAP1, OAT, EPHB6, TMPRSS13, ZCCHC3, UBL4A, TIGD1, EIF4E2, GNPNAT1, ZNF554, IFT81, ZNF558, MBD3L1, LHX6, H1-10, TADA3, CASKIN2, BCL2L1, TMEM45B, RHOXF1, EVI2A,
PAPOLB, TMLHE, PEX11B, MRPS30, SDHC, OCM2, HSPA8, ZNF114, MBOAT7, FMO1, ISCU, HTR2B, MEIOSIN, ANKRD34C, RPLP0, CALHM5, SLC26A5, CPVL, TMEM132D, ILRUN, ZNF106, RCC2, SERINC1, FABP4, SEC11C,
TGFBR1, HLA-DRB1, CCDC116, RFX8, UBE2J2, TMED2, CCNB3, OR2L5, ELOB, ILF2, GRIPAP1, RASSF4, ARHGAP19, ISG20L2, ATP5F1D, OTULIN, CYB561, TIPRL, PEX39, ACADM, ENPP1, OSTC, WDR12, TEK, LHX1,
PYGO2, TLR10, ZNF69, CDC14A, OR5M10, OR4P4, SNX31, RGS21, SLAMF1, NKX2-3, KRT37, CABS1, FAM47C, SPATA24, NUCKS1, DDIAS, ACTR3, FAM90A19, MEOX1, AP3M1, DHRS3, CLBA1, VMO1, COG8, XAGE1A,
RNF103, SRSF2, DUSP21, ADAMTS19, GKN2, RHOJ, ZNF629, DERL1, ARL9, CHKA, POM121, RPS29, CALM1, USPL1, ANKRD61, RNASEH2A, IL33, VTI1A, MS4A3, ZNF711, SMARCA5, SMCR8, PCDHGB3, POC5, AMPD1,
SPDYE16, TBL2, ATRAID, OR10P1, FOXD3, INO80E, PRMT3, ZNF76, RPL41, KMT2B, BHLHE41, LIPT1, TSGA10, OR4K14, CCNO, NDUFA5, ACKR4, MNDA, TOX4, PSMA8, PLA2G4C, ABCA12, PROZ, ZNF677, LY96,
SNX20, MORN3, FOS, TACC3, P2RX2, ASCL3, PCDH18, CASP6, JARID2, EIF2B3, ALPP, BEAN1, ANKIB1, H2AZ2, TMED7-TICAM2, FAM90A14, NEB, NCDN, FXYD1, ANAPC11, SIKE1, HIGD1C, HAUS5, TAFA2, PRAMEF10,
SPATA31A1, SPATA31A7, SPATA31A5, COMP, GPATCH2, FTCDNL1, SETX, FAM47E-STBD1, CEP95, PAK1IP1, OSER1, HEBP1, VPS13B, STIMATE, STIMATE-MUSTN1, ZNF761, ULBP2, MAST4, C4BPA, ZNF395, FAM90A23, FAM90A7, FAM90A12, FAM90A11, FAM90A24,
FAM90A22, LACC1, ABHD17C, ARFGAP2, EIF1AY, SCNN1D, UXS1, F2R, CMKLR2, PDCD4, BANF1, ALPK1, WNT16, DNMT1, S1PR2, ZIM3, PRRG4, STON1-GTF2A1L, TUBB, MAGEA12, CSAG1, MDC1, PDE6C, FAM149B1, OOSP4A,
CDKL4, TMEM203, NDOR1, ANKRD34B, CAPZA2, HECTD4, SAXO2, EFL1, HOOK2, ZBTB6, ZNF544, STK16, GLB1L, FOXJ2, CCNT2, CWC27, PRX, FOXN2, UBXN11, RP1L1, RFLNB, ZNF425, ZNF398, NMD3, KRT28,
CPLX4, PYCARD, ZFTRAF1, NPAT, ATM, TCTA, THAP2, TRPC5, RTL4, MMACHC, RRN3, YBX3, THRB, NIPSNAP3A, TBC1D4, ZNF195, THNSL2, ZNF766, PTGR1, KIAA0319L, CDKAL1, BABAM1, IMPG2, DPEP3, ZYG11B,
TELO2, SMIM23, CCNB1IP1, PCDHB13, OIP5, FAM53A, UGT2B7, GTPBP3, ANO8, RGS8, ACOX2, CD200R1L, IPPK, MAGEA9B, CFC1, KLHL33, POLH, MAML2, RMI1, OR2B6, APOL2, PEX7, LY86, UBE2Z, OXTR,
ABAT, CREB1, COX5B, DFFB, TAF7L, GPC6, KDM4D, SLC22A16, OOSP4B, MARK1, ZNF2, MDFIC, H2BC1, H2AC1, WASH8P, TERF1, PIGM, TNFRSF10C, LGALS3, TSR2, MOXD1, PRMT6, DPH3, OXNAD1, IL2,
MED31, BCL11B, HMGB2, DNA2, KBTBD6, RAPGEF6, HOMER2, OR9A2, SPACA1, PPP3CB, NTPCR, KCNAB3, LAPTM5, NECAP2, IFIT5, RPL18, SP9, ALAD, CASP8AP2, OR6C70, EXOC4, ITLN2, ERLIN2, POLGARF, ERH,
PLPPR3, SEC61A1, MGLL, TRAM2, GPR12, TNPO2, SCLY, DPM1, LEAP2, IFT74, DCAF11, VSTM5, LIG4, ABHD13, NMI, SPNS2, OR7D2, ZFP37, VRTN, ABCD4, SEC14L6, DPP6, SCGB1D1, KIAA0232, TIMM10B,
ARFIP2, EDC3, KSR1, FIG4, FANK1, DHX32, ZNF136, TSPYL2, THSD1, PCM1, ZNF174, ZSCAN32, CDAN1, GDAP2, RAD54B, LRRC1, ELOVL5, PAIP2B, SPAAR, SYNE4, ANXA4, TM4SF19, DIP2C, TRMT44, SOX15,
TASL, ANKS3, DNAAF8, SUN2, DNAL4, MATK, TRUB1, LIN54, ZNF169, KLK8, KNCN, RFTN2, SPATA20, COPA, TSPAN18, OR8D1, PROCR, RBM46, PRTFDC1, NFXL1, TSPO, CKMT2, ALPK3, PCDHGA4, SAC3D1,
SPINT4, EIF4G3, USP26, KIF19, NOTCH2NLB, SPATA45, UBE2O, AANAT, TSSK2, AIM2, GMCL2, PIGC, FBXO48, MSANTD3-TMEFF1, TPP2, LYN, PINLYP, LMTK3, IMMT, SMCP, CASP5, ATAD1, IZUMO1R, CCL17, RORA,
TTC23L, OAF, POLR3H, MRPL12, TDG, UQCC6, RAB3IP, ZFP57, SPDYE17, METTL14, COL2A1, LRRC17, ZNF343, SLC35D4, RIPK2, EXTL3, CCDC150, IGLL5, CUL4B, NR2C2AP, TMEM102, CLEC19A, PCDH7, FBLN2, DAD1,
RAB10, PGGT1B, SLC9B1, CD59, GOLT1A, CAMTA2, FIGN, PRAMEF33, EIF4A3, JAM2, CLCF1, ZNF417, MICU3, SDCCAG8, RPS2, SAR1B, MGAT4C, GNAO1, BOD1, SMIM20, OBI1, MAP3K20, SCFD1, ZNF385C, HIGD1B,
ADA2, DIRAS2, FAF1, CTNNB1, CAMK1D, CACNG1, CDC42BPA, OPHN1, GFI1, HAPLN4, OR52N2, DIAPH2, SAXO1, RRAGA, BICRA, RASAL3, ANKRD31, ASCL5, SRY, KCNJ10, PCP4L1, PCSK1N, ACTR1A, TAF11L12, FLNB,
PLAA, YTHDF1, NCSTN, KLK9, AEN, PKIG, AMMECR1, GNG5B, CLINT1, EBNA1BP2, POLRMT, DCX, DNAAF3, RIOX2, GORAB, CLHC1, ZZZ3, QKI, PTCD3, MCTP2, SLC2A13, PRAMEF26, S100Z, UFC1, RNASE3,
HNRNPU, COG7, FGA, TNFSF18, RABL2A, TMPO, CHST5, OPA3, TMIGD2, MTX3, THBS4, TRIM60, FMN1, NCOA2, TRIM69, SPPL2A, MCOLN2, TBXT, SUGCT, MAP1S, SMIM43, CDK6, PRDM13, SEPSECS, CIC,
SPRR2A, ZNF608, PLAC1, RGMB, SPOPL, HEBP2, SLC12A9, MAGIX, CNOT8, LRRC45, RPRD2, HMGN5, EIF3A, ALOX5, ELOVL4, BCORL1, CPLX3, PPP1R3B, EDEM1, TFIP11, SHLD2, ADCY4, SENP8, PDE7B, GSTT2,
SLCO3A1, LRATD1, FERRY3, OR2T12, CSRNP2, CCDC146, KPNA1, NTMT2, SYCP1, ZNF593, C5, ZNF772, CTAGE15, SLC25A1, SLC38A1, RAD23A, HABP4, PRSS48, YIPF3, NAA16, SPMIP4, LGALS12, SMC4, BPNT1, ADSL,
CORIN, ZNRF1, SUMF1, SPANXN1, TNPO3, POLR1D, LDB2, UST, TMEM214, GRIA3, CETN3, KLHL42, CEP162, RPL13A, GRB7, LBX1, PRKAB1, PDE4D, CRYBG3, SKAP1, H1-0, PIWIL3, OR13C8, FAHD2A, LTB,
HEXD, RANBP2, BTAF1, ZNF529, AP1B1, FBL, CTSK, GPATCH8, UCN2, PCDHA8, GTF3C5, JKAMP, L3HYPDH, KIRREL1, NR3C1, MCTS2, SOBP, ADAMTSL1, FRS3, FZD7, PLPPR5, BICD1, NCS1, SPAG5, NEU4,
LOC102724560, IL17D, RAMP3, LZIC, NMNAT1, TTC3, NBPF3, OPN1MW3, COPS9, KLHL18, XRN1, PEMT, AP5Z1, HAT1, CFI, TMED8, SAMD15, INF2, FYCO1, IRF7, RAB36, GAN, ZDHHC11B, DTX3L, H2BC5,
MBD1, H3-4, ZNF426, RNF224, REM1, SPECC1, SBNO2, FABP7, THUMPD2, CENPP, ATP8B2, IFI27L2, EIF1B, SC5D, PABPN1L, MCTP1, SHTN1, GRM5, KCNE4, SRPK1, ING4, PCBP4, SLCO1C1, SERPINA10, WDR90,
CT45A5, PACS2, TBR1, PRKACG, TENM1, SYNPR, TENT5A, E4F1, RALGAPA1, RUFY4, TRIM13, GRK6, SERINC4, TRIM2, CRYAB, RPS12, PNPO, SDHD, TIMM8B, FFAR1, ZNF750, TBCCD1, NLRP2, TCP11X2, SIX6,
HAVCR1, FBXL13, C1GALT1C1, AZIN2, MASTL, SYF2, SS18, TDRD7, CSKMT, TWIST2, UHRF2, FCGRT, RSAD2, HSD17B4, PCSK9, TAS2R50, NTHL1, USP6NL, SYNC, PCDHA11, FANCE, PRSS54, GINS3, HNRNPA3, TRAPPC14,
KBTBD7, SOX5, ZNF703, OLFML2B, P2RY10, MYD88, MAP2K5-DT, PDCD1LG2, GPR34, DEPDC1B, NKPD1, MRPL14, DTWD1, FAM227B, RAB26, MAN1B1, PTP4A2, SNX5, CACYBP, CCDC80, RRS1, TP63, SNRNP27, LNP1, TOMM70,
ATXN10, OXGR1, HNRNPUL1, TMCO2, KIZ, CLASP1, CMTM2, EVI5, ATP10A, DEF6, IFNB1, CNGA3, NKAIN3, CFAP47, F2RL1, NSUN4, USP46, CIDEC, EVA1A, GPR39, TMEM61, OR5H1, TUFM, SH2B1, BPIFB1,
FAM13C, PLXDC2, PBX4, YME1L1, HYKK, CTNND2, RASAL2, OR5C1, MIIP, RPL8, DKK2, RPS6KA1, SLC36A1, SLX4IP, NEU3, RSL1D1, SF3A3, MARCHF11, INTS1, ZNF175, CKB, UTP18, INSIG1, SMUG1, FRMPD3,
ARMC7, NLRP14, ZNF214, FAHD2B, CRBN, PICK1, PELP1, FPR3, EXOC6, ATP2A3, TSPAN19, SYTL3, LRRIQ1, PLSCR4, SHROOM2, SBNO1, TAF2, NKTR, RC3H1, EIF2A, USP44, GLIPR1, CLDN10, PDE7A, CDCP1,
CCNG2, PIK3R3, RPTOR, PCDHGB2, NABP1, CEMIP, RDH11, SLC35A2, IL2RG, NKX2-8, BMP2K, CDX2, UQCC4, TBC1D22A, ZFYVE9, TFAM, CENPK, PPWD1, CCDC27, ALDH16A1, CAPN6, BRDT, PIEZO1, KCTD15, TAS2R13,
ZNF180, ZNF415, MPZL3, RUBCNL, ANKRD30A, HNRNPA0, ARL6IP1, PSRC1, ELP5, SECTM1, TMEM50A, RSRP1, CALR3, STK36, RNF25, KIN, ATP5F1C, SFI1, LINGO2, SON, LSG1, AIG1, CSRP2, BLCAP, PNO1,
GNGT2, PCDHGB5, RNF185, TMEM182, SLC67A2, HDDC3, MINPP1, RASSF7, LMNTD2, MEX3B, MEIS3, TEDC2, FAM76A, UBE2L6, KCNJ2, C1GALT1, BOD1L1, UGT2B15, TMOD3, ICAM3, PRDX4, OR5K2, AARS2, ATG14, NANOG,
SLC2A14, DDX6, ZNF189, MRPL50, MEIKIN, PPT1, ZSCAN29, MDGA1, FCGR1A, ELMO2, DNASE2B, HPCAL4, AKT2, BORCS5, ZNF331, TLCD3A, CCDC148, CCL25, BNIP5, PRSS58, VPS52, RPS18, EPDR1, BBOX1, CLPTM1

Link: https://ncbi.nlm.nih.gov/gene/3663
